mitochondrial tRNA pseudouridine synthesis
Macaca mulatta, Gene Ontology annotations

The intramolecular conversion of uridine to pseudouridine in a mitochondrial tRNA molecule.

Identifier: GO:0070902
Parent terms: is a tRNA pseudouridine synthesis; is a mitochondrial tRNA modification
Aspect: biological process
Evidence codes: IEA electronic annotation

Genes annotated directly (2):
- RPUSD4 (RNA pseudouridine synthase D4): involved in, IEA
- TRUB2 (TruB pseudouridine synthase family member 2): involved in, IEA
